# SLC25A10

Organism: Homo sapiens
Source: Harmonizome dataset Pathway Commons Protein-Protein Interactions
Set type: interacting protein
Association: protein-protein associations from low-throughput or high-throughput protein-protein interaction data
Measurement: association by data aggregation

solute carrier family 25 (mitochondrial carrier; dicarboxylate transporter), member 10. This gene encodes a member of a family of proteins that translocate small metabolites across the mitochondrial membrane. The encoded protein exchanges dicarboxylates, such as malate and succinate, for phosphate, sulfate, and other small molecules, thereby providing substrates for metabolic processes including the Krebs cycle and fatty acid synthesis. Alternatively spliced transcript variants encoding multiple isoforms have been observed for this gene. [provided by RefSeq, Aug 2012] (NCBI Entrez Gene Database, 1468)

Genes (1049):
SEC61B, ACTC1, SBNO2, CTBP1, JAK1, RPS4X, SLC2A1, ST6GALNAC6, COQ8A, NOC2L, HNRNPC, TNRC6B, MED12L, PGAM5, EEF1G, ZNF148, HNRNPU, KALRN, ACACA, CTR9, MSH6, STAT1, TRABD2A, DDX51, SF3A1,
MSH2, STIP1, MAT2A, AURKB, ADGRF5, ATP5MK, KDM1A, SLC16A1, NUP205, C3, TRIM23, MOV10, GRSF1, AGK, SLC25A18, SEC61A2, TECR, GCDH, RIMS2, AP4B1, CTNNA1, ZC3H4, XKRX, SLC25A1, ZBTB18,
CCDC47, RPN1, INTS6, MRPS26, TRMT10C, ST13, PPP6C, ZNF300, LCN12, SPATA31H1, MRPS6, ZMPSTE24, RPUSD3, NRF1, PLOD2, SMARCA5, MRPS2, RFT1, COXFA4, ESYT2, TMEM109, PPP2R1A, RCC1L, MRPL10, TMEM205,
FAM162A, LMNA, RPLP1, KANK2, CPSF2, RPS7, DNAJA1, TARS2, SHANK2, RPL27, HSPH1, RPS25, CHCHD3, CLPP, MRPS34, SETX, CEP57, RPL3, FLNA, CHAF1B, CSF1, MAGED1, UFL1, PGRMC1, MIB1,
AHNAK2, MRPL40, MAIP1, HK1, DNAH8, ALPK3, DOCK8, S100A11, ALB, RRP1B, GATAD2A, RPS6, GSK3B, FN1, UQCRC1, DDOST, CEPT1, SFXN4, MRPS24, ABCD3, MRPL46, MRPS18A, ADAMTS20, KAT2A, IPO8,
BSG, SRSF2, DNAJC11, PPP2R3B, TNPO2, VAPA, CLSTN1, INTS3, RPL35, PCBP2, ME2, HSP90AA1, ASPH, RPL36, SLC25A19, TUBA4A, TIMM10, CPT2, TRPM1, PPP2CB, SLC7A5, YWHAB, HELLS, SYNE1, GPR158,
RPS3A, C4A, TUBA1A, RPL31, LGALS7B, PNPT1, CYP2U1, DNAJC7, NPTX2, DAP3, ACADVL, ATP5MG, STAT2, ARF4, ADRM1, KRTCAP2, STOML2, STAT3, SNX19, MRPL39, SLC1A5, PARS2, ATP5MF, ATP1A1, THOC2,
ECPAS, PTBP1, TRAFD1, SCAMP3, MRPS31, RPL23, MAGI1, PLEKHH1, MRPS25, GEMIN5, MRPL16, CPSF1, CNTN5, FZD10, SHE, MRPL11, MRPL13, NDUFS3, RPP30, MRPL20, XRCC5, AGO3, IQCB1, CYB5B, ETFA,
TCF7L2, KRT1, GABRR1, RPUSD4, SACM1L, LONP1, FKBP8, PSMD3, ACADS, PALD1, AHCTF1, TMPRSS11A, ATXN10, PTRH2, PPP2R5C, M6PR, RPL22, TMEM131L, TUFM, PMPCB, EPHX1, MATR3, MRPL24, LGALS1, FRMD6,
TEX2, AGO4, YARS2, MRPL17, PTCD1, FOSL2, PNKD, MAPRE3, HSPA5, RBBP7, NDUFS7, SACS, CLPX, SMARCA1, MRPL51, INSM1, RIF1, TCERG1, THNSL1, PRORP, SMPD4, MUC3A, PRG4, TIMM23, SFMBT1,
TUBA1C, PLA2G4A, AKAP8, RB1, DHX30, ATP5F1A, ALG1, POLR3A, LETM1, VARS2, MRPL18, SSR4, PCBP1, RPGR, MRPS27, DHRS7, RAB13, PSMD6, NDUFS1, DYNLL1, GPAM, RAB11FIP5, NCOR1, CLTA, RANBP9,
MRPL32, METTL17, ABCB1, HSPA6, ATP5F1B, NPEPPS, NDEL1, ATP5PO, GID8, TRIM28, MAP1A, RBBP4, RBFOX2, ZC3H18, TENM2, FASTKD2, MRPL14, OTUD4, MRPL50, SMYD4, ARCN1, MRPS16, PPP6R3, DACT1, RHBDD2,
TXN, MRPL22, NOA1, SEC22B, HSD17B4, CDIPT, CLASP1, EIF3H, LIMS1, ATP2A2, NOMO2, RPL17, DENND6B, RAD23A, OAT, MGME1, CCT5, HSPA9, TNFRSF14, NAP1L1, NME4, MICOS13, PHF20, ATP1B3, RTN4,
DHRS7B, FLAD1, POLRMT, RPL24, MRPL37, PPP2R5E, PDS5B, PGAP1, CDV3, RPS5, BAX, VDAC3, MRM1, SDF4, DLD, HAX1, ITGAL, MRPS21, PHB2, DAD1, TUBB, VCP, AKAP8L, ALYREF, FZR1,
IL1B, ALDH18A1, RPS16, AARS2, RPS26, MAGED2, COX6C, NDUFA8, ERAL1, FOXK2, LUZP1, RPL11, SLC25A12, ELOB, USP47, MTHFD2, PREX2, CBFB, NSUN4, PABPC1, DDX21, C1QBP, PTCD3, HSPA8, ATP5F1D,
MTIF2, FARS2, FAF2, GTF3C5, SCD, MAP3K1, DPM1, ADRB2, MRRF, TOP1, EPC1, NCOR2, RPL19, BMI1, KRTAP4-12, MLLT11, MTRF1, RANBP1, VDAC1, BZW1, TNR, MAST4, BECN1, RBSN, MRPS14,
ACAD9, SYNGR1, MRPL43, HADHA, RAG1, SLC25A6, GADD45GIP1, TRIM21, HARS2, NOTCH3, AFG3L2, FAM117B, RPL27A, HSP90AB1, CANX, SRRM2, MRGBP, MCTP2, PGD, AGO2, MLF2, RUNX2, ZZEF1, ELFN1, PRPF8,
RBM39, LMAN2, PITX2, TRUB2, IMPA1, PDHA2, DYNLT1, ABCA9, PMPCA, ZNG1F, FOXC2, GNB3, MIDEAS, MUC5AC, ECI1, MYC, PSMC1, HDAC6, ZNF740, ETV6, QPCTL, NRDC, RPL12, NDUFA13, HACD3,
ATAD3A, PADI2, ATP5PF, IARS1, EXOSC1, DDX6, CCDC9, RFC3, CEP170, TMEM33, DUSP15, HCFC2, RHOT2, RUVBL1, PHGDH, DNAJA2, RPS27L, RBM10, RPS18, CENPV, SP1, KRT14, CYB5R3, ZC3H11A, HSD17B12,
SHOC2, MRPL12, PRDX4, DDX47, VAT1, TIMM13, TUBB4A, MRPL54, SMC6, GTPBP10, CALM1, PCYOX1, HOXA10, SNRPD2, TAGLN2, ALDH2, TAF2, DDX28, FASTKD1, IPO7, POLDIP2, BDH1, HUWE1, ATXN2L, SARS2,
BUB1, KMT2A, GTF3C6, IRAK1, FAM186B, CALD1, DYNLRB1, TPP1, RPL4, SMTN, HSPA1B, PTGES3, RHOT1, MRPL21, PRKAR1B, CYBA, RPS2, CCM2L, CLEC11A, NPLOC4, SLIRP, NDUFS2, MCU, SIPA1L3, MRPL15,
PRRC2A, MRTFA, PHB1, TUBB4B, TMX1, MBD3, NDUFV1, WIPF1, PABPC4, COX5A, USP10, H3-3A, EP400, PRR11, XPO5, RAB14, MRPS35, KCNG3, LARS1, SRPRB, SMC3, RPLP0, MMS19, RAB6A, HADHB,
XPOT, UBE2S, CNOT11, TMLHE, XPO1, E2F3, PSMC5, NOLC1, AUP1, MRPS17, VIM, TNPO3, HLTF, SIGMAR1, LMAN1, PRKAB1, TSC22D1, STT3A, TIMM50, MAD2L1, CCT4, SLC25A13, DCP2, TELO2, HSPA4L,
MRPL55, LAGE3, RPS9, HSPB1, PRMT5, RPS21, MCM4, NCAPG, TFAM, SLC16A3, SF3B3, DIP2B, CLN6, CEP55, CHP1, GFPT1, TBL2, TNPO1, MRPS23, RUNX1, MFHAS1, TPH1, ATP5PB, COPB1, SLC25A4,
HIRA, HNRNPK, DDB1, PSMC2, ABCB7, CLPB, SSR3, RNF2, LBX2, OSBPL8, CFL1, GALK1, WDFY3, MRPL47, NUMA1, MAP3K5, MYBBP1A, PPP2R1B, NUP93, FBXO6, SERPINH1, PELO, ACIN1, BAHCC1, PUS1,
ETV3, POLG, H2BC14, FOXK1, ATM, BICRA, ZBED4, CAVIN3, ARL8A, L3MBTL3, KLF10, NDUFA9, MYO1C, PRDX5, OBSCN, GLDC, RPS3, PFDN2, ACACB, NDUFA5, CROCC, AGPAT5, RPS28, ACOT9, RPL8,
NDUFS8, TOMM22, MRPS28, UBA1, EIF4B, EIF2S1, RPL21, DHX9, DNAJA4, KPNB1, H2AC4, DYNC1LI1, ZNF326, CHD4, FANCD2, HNRNPM, CHCHD6, SCO2, DARS1, PRKDC, SLC25A11, SSR1, PLAA, DDX19A, RUVBL2,
MRPL1, ALDH1B1, OSGEP, CTNNB1, PCCB, MTPAP, TUBA1B, HIGD1A, SEC11C, SMC4, ATP5PD, TUBB3, TP53, NPC1L1, MTG1, TRAP1, SOAT1, TRRAP, NDUFAF3, GRPEL1, IMMT, MRPL2, ZNF703, VAMP3, YWHAZ,
RAB10, RAB5C, MRPL48, TOMM70, HYOU1, RPSA, PHF6, SLC25A22, MRPL3, TFB1M, RPLP2, RPS12, CLN3, ABRA, RPL6, MTA2, MARS1, RPL29, KPNA2, MRPL4, POP4, MRPS22, ERLIN2, GEMIN4, TIMMDC1,
ARID4B, XRCC6, RPL23A, AP2M1, HSD17B10, PPA2, WDR77, TCP1, TCF3, SAMD9L, CDC42EP1, RBFA, CFAP91, KRT9, SUN2, CD302, HNRNPD, LAMP1, DDX20, DNAJB1, COX15, TNS2, AHNAK, MRPL28, ZNF586,
FERMT3, ZNF541, ERP44, TIMM21, UNC45A, MRPS7, PRDX1, ECH1, MYO1B, JUN, PYCR2, SERBP1, MYO18A, EFTUD2, USP7, MRPL19, YME1L1, HSPA4, ATP5F1C, UBE2C, MRPS5, PI4KA, HM13, NUCLEOLIN, PGRMC2,
TMED2, DNAJB11, NIPSNAP1, TRAK1, SLC27A4, HNRNPH1, SUCLA2, EEF1A1, SUCLG2, ZFHX3, PDLIM4, ARID5B, USP48, DHX58, SKP1, DBT, SEC16A, EEF1B2, CSMD2, ACOT8, EEF2, RALGAPA1, BRD10, TUBB2A, BPTF,
MDFI, ABCA1, MRPL41, AP1G1, GPD2, UQCRFS1, ANLN, KIAA0319, XYLT1, PML, SHMT2, TEFM, MRPS11, PPP2CA, GANAB, KDELR2, AJAP1, SSBP1, SGO2, COX17, NGRN, CDK5RAP2, AASS, CSE1L, MTRES1,
NUP50, EIF4A1, AIFM2, DHCR7, TDG, ERBIN, GCN1, CCT7, BRWD1, TRIM27, BAG2, OXA1L, ARG1, HDHD5, EIF3I, MRPL9, RARS1, ITGB1, CHCHD1, TMED10, MAP3K7, SFXN1, INTS5, ELOC, SLC25A5,
MTA1, KARS1, MYO1D, ABHD12, RPS27, MRPL49, MRPS9, CDC26, COPA, ACTB, RAB1B, SH3RF1, TUBB6, YAF2, LRP1B, GTF3C1, IMPDH2, HNRNPF, CCT6A, LZTR1, ZNF106, AGPAT1, TFRC, ATP5ME, MALSU1,
PARP1, CEBPZ, USP9X, GLUD1, RAB11A, HOXB5, SNRPF, ARFGAP1, ADNP, DENND3, NAV3, RAB21, MCF2L2, TNFRSF18, MCCC2, PPIP5K2, PCLO, WDR6, ZBTB40, TUBB2B, RPN2, PDK3, MAGEB10, SLC25A21, STX4,
EHHADH, RPL13, WRN, MRPL58, KIF12, RPRD2, CACNA1G, SLC3A2, MRPL44, H1-1, RPS10P5, FRMPD4, ALPI, RPS14, MAX, NPR1, MAP7D1, IRS4, CALCOCO2, DNAJB12, ZMYM3, SMARCC1, DHX33, SYNJ2BP, RCN2,
LARP1, AMBRA1, PMM1, RPL15, IFIH1, SLC39A7, MRM3, CCT3, COX4I1, EIF3B, SUPV3L1, CAD, HEATR1, CKAP4, ECT2, LBR, IL16, YBX1, NUP98, NOMO3, IGF2BP1, SPTLC1, SEC61A1, ATAD3B, POLR2H,
MYCBP, PAFAH1B1, UBA52, MCAT, MMAB, OPHN1, STUB1, GTF3C3, GTF3C4, DDX24, RPL5, ATG7, TNRC6A, ZC3H7B, NDUFAF4, MRPS30, SDF2L1, UBTF, NAIP, ATP6V1D, NAT10, RPL38, RPL18, DDX41, GIGYF1,
SLC37A4, TM9SF2, MRPL27, MYO6, FANCM, AIFM1, TNXB, ALDH1L2, MMUT, MRPS10, RPL26L1, RAB7A, GTPBP2, ENOX2, TMPO, NFIL3, H2AZ1, DNAJA3, IGF2BP2, UQCRC2, CCT2, RAD50, MRPS18B, EPRS1, SDHA,
HSPD1, SLC25A3, CPT1A, FAR1, UBC, RPL7, TRIP13, RRM1, PKM, HSPBP1, PSMA3, COPG2, PUF60, SQOR, BCL11B, LYPLAL1, VDAC2, SUCLG1, CNOT4, KIF20B, RFC1, EMD, CCDC124, DIRAS2, BCAP31,
RFX7, SV2A, PUSL1, MRPS15, PTS, CYC1, USP36, FANCI, PCNA, ZNF354B, TTC1, ISCA1, PSMD2, CCDC85C, TWNK, EZH2, RPL26, SLC25A33, HNRNPDL, LRPPRC, YWHAE, LOX, MATN4, RARS2

Link: http://www.ncbi.nlm.nih.gov/gene/1468
